Disease: hypotrichosis 5
Species: Mus musculus
Database: Alliance of Genome Resources disease annotations
Description: A hypotrichosis that has material basis in a mutation on chromosome 1p21.1-q21.3.
Identifier: DOID:0110702
Synonyms: EPS8L3-RELATED CONDITION; HYPT5; Marie Unna hereditary hypotrichosis 2; MUHH2
Parent terms: is a autosomal dominant disease; is a hypotrichosis
Evidence codes: IEA electronic annotation

Associated genes (1):
- Eps8l3 (EPS8-like 3): implicated via orthology, IEA based on EPS8L3 (Hsa)
